Compounds and their targets, Probes & Drugs
Organism: Homo sapiens

PD093144: CHRNA4 (biochemical pActivity 7.14); CHRNB2 (biochemical pActivity 7.14)
PD092631: CHRNA4 (biochemical pActivity 7.15); CHRNB2 (biochemical pActivity 7.15)
PD093088: CHRNA4 (biochemical pActivity 7.17); CHRNB2 (biochemical pActivity 7.17)
PD092714: CHRNA4 (biochemical pActivity 7.19); CHRNB2 (biochemical pActivity 7.19)
PD093066: CHRNA4 (biochemical pActivity 7.25); CHRNB2 (biochemical pActivity 7.25)
PD093084: CHRNA4 (biochemical pActivity 7.28); CHRNB2 (biochemical pActivity 7.28)
PD090003: CHRNA4 (biochemical pActivity 7.32); CHRNB2 (biochemical pActivity 7.32)
IODIDE: CHRNA4 (biochemical pActivity 7.35); CHRNB2 (biochemical pActivity 7.35)
PD092619: CHRNA4 (biochemical pActivity 7.4); CHRNB2 (biochemical pActivity 7.4)
PD092623: CHRNA4 (biochemical pActivity 7.41); CHRNB2 (biochemical pActivity 7.41)
hydrochloride: CHRNA4 (biochemical pActivity 7.47); CHRNB2 (biochemical pActivity 7.47)
PD093589: CHRNA4 (biochemical pActivity 7.47); CHRNB2 (biochemical pActivity 7.47)
PD092164: CHRNA4 (biochemical pActivity 7.59)
PD093094: CHRNA4 (biochemical pActivity 7.66); CHRNB2 (biochemical pActivity 7.66)
CMPI: CHRNA4 (biochemical pActivity 7.75); CHRNB2 (biochemical pActivity 7.75)
PD092706: CHRNA4 (biochemical pActivity 7.76); CHRNB2 (biochemical pActivity 7.76)
PD093068: CHRNA4 (biochemical pActivity 7.77); CHRNB2 (biochemical pActivity 7.77)
PD093102: CHRNA4 (biochemical pActivity 7.77); CHRNB2 (biochemical pActivity 7.77)
PD092182: CHRNA4 (biochemical pActivity 7.8); CHRNB2 (biochemical pActivity 7.8)
PD218119: CHRNA4 (biochemical pActivity 7.85); CHRNB2 (biochemical pActivity 7.85)
PD092621: CHRNA4 (biochemical pActivity 7.89); CHRNB2 (biochemical pActivity 7.89)
PD092162: CHRNA4 (biochemical pActivity 7.96)
TC-2696: CHRNA4 (biochemical pActivity 7.96); CHRNB2 (biochemical pActivity 7.96)
PD090005: CHRNA4 (biochemical pActivity 7.96; cellular pActivity 4.6); CHRNB2 (biochemical pActivity 7.96; cellular pActivity 4.6)
PD092629: CHRNA4 (biochemical pActivity 8.18); CHRNB2 (biochemical pActivity 8.18)
N-Methylcytisine: CHRNA4 (biochemical pActivity 8.24); CHRNB2 (biochemical pActivity 8.24)
PD092627: CHRNA4 (biochemical pActivity 8.27); CHRNB2 (biochemical pActivity 8.27)
PD093096: CHRNA4 (biochemical pActivity 8.31); CHRNB2 (biochemical pActivity 8.31)
DBO-83: CHRNA4 (biochemical pActivity 8.39); CHRNB2 (biochemical pActivity 8.39)
PD093078: CHRNA4 (biochemical pActivity 8.42); CHRNB2 (biochemical pActivity 8.42)
PD092647: CHRNA4 (biochemical pActivity 8.52); CHRNB2 (biochemical pActivity 8.52)
PD093148: CHRNA4 (biochemical pActivity 8.82); CHRNB2 (biochemical pActivity 8.82)
PD093074: CHRNA4 (biochemical pActivity 8.84); CHRNB2 (biochemical pActivity 8.84)
PD093587: CHRNA4 (biochemical pActivity 8.89); CHRNB2 (biochemical pActivity 8.89)
PD092543: CHRNA4 (biochemical pActivity 8.94); CHRNB2 (biochemical pActivity 8.94)
PD092625: CHRNA4 (biochemical pActivity 8.97); CHRNB2 (biochemical pActivity 8.97)
PD093082: CHRNA4 (biochemical pActivity 9.02); CHRNB2 (biochemical pActivity 9.02)
PD070118: CHRNA4 (biochemical pActivity 9.04); CHRNB2 (biochemical pActivity 9.04); CHRNA7 (biochemical pActivity 5.96)
PD093108: CHRNA4 (biochemical pActivity 9.08); CHRNB2 (biochemical pActivity 9.08)
EXO-EPIBOXIDINE: CHRNA4 (biochemical pActivity 9.11); CHRNB2 (biochemical pActivity 9.11); CHRNA7 (biochemical pActivity 8.22)
